# GO0007267 cell cell signaling

Organism: Homo sapiens
Source: miEAA, miRWalk GO mature

microRNAs (117):
hsa-let-7a-5p hsa-let-7b-5p hsa-let-7d-5p hsa-let-7e hsa-let-7e-5p hsa-let-7f-5p hsa-let-7g-5p hsa-let-7i-5p hsa-miR-1-3p hsa-miR-100-5p hsa-miR-103a-3p hsa-miR-106a-5p hsa-miR-107 hsa-miR-10a-5p hsa-miR-10b-5p hsa-miR-122-5p hsa-miR-124-3p hsa-miR-125a-5p hsa-miR-125b-5p hsa-miR-126-3p hsa-miR-128-3p hsa-miR-1301-3p hsa-miR-130a-3p hsa-miR-130b-3p hsa-miR-132-3p
hsa-miR-133a-3p hsa-miR-133b hsa-miR-140-5p hsa-miR-141-3p hsa-miR-142-3p hsa-miR-146a-5p hsa-miR-148b-3p hsa-miR-149-5p hsa-miR-155-5p hsa-miR-15a-5p hsa-miR-15b-5p hsa-miR-16-1-3p hsa-miR-16-5p hsa-miR-17-5p hsa-miR-181a-5p hsa-miR-181c-5p hsa-miR-185-5p hsa-miR-186-5p hsa-miR-18a-3p hsa-miR-1914-5p hsa-miR-192-5p hsa-miR-193b-3p hsa-miR-195-5p hsa-miR-196a-5p hsa-miR-197-3p
hsa-miR-199a-5p hsa-miR-19b-1-5p hsa-miR-19b-3p hsa-miR-200a-3p hsa-miR-200b-3p hsa-miR-200c-3p hsa-miR-204-5p hsa-miR-206 hsa-miR-20b-5p hsa-miR-21-5p hsa-miR-210-3p hsa-miR-211-5p hsa-miR-215-5p hsa-miR-218-5p hsa-miR-221-3p hsa-miR-222-3p hsa-miR-23a-3p hsa-miR-23b-3p hsa-miR-25-3p hsa-miR-26a-5p hsa-miR-26b-5p hsa-miR-29a-3p hsa-miR-29c-3p hsa-miR-302a-3p hsa-miR-30a-5p
hsa-miR-30b-5p hsa-miR-30e-3p hsa-miR-31-3p hsa-miR-320a-3p hsa-miR-324-3p hsa-miR-328-3p hsa-miR-330-5p hsa-miR-331-3p hsa-miR-335-5p hsa-miR-339-5p hsa-miR-33a-5p hsa-miR-340-5p hsa-miR-342-3p hsa-miR-346 hsa-miR-34a-5p hsa-miR-361-5p hsa-miR-373-3p hsa-miR-375-3p hsa-miR-378a-3p hsa-miR-378a-5p hsa-miR-379-5p hsa-miR-3909 hsa-miR-423-5p hsa-miR-433-3p hsa-miR-449a
hsa-miR-484 hsa-miR-486-5p hsa-miR-488-3p hsa-miR-488-5p hsa-miR-615-3p hsa-miR-625-5p hsa-miR-7-5p hsa-miR-744-5p hsa-miR-766-3p hsa-miR-877-3p hsa-miR-877-5p hsa-miR-9-5p hsa-miR-92a-3p hsa-miR-92b-3p hsa-miR-93-5p hsa-miR-96-5p hsa-miR-98-5p
